Set: PMC5830953-3452739.f1.docx-1-Down-regulated Genes
Species: Homo sapiens
Database: Enrichr library Rummagene signatures
Study: PMC5830953
Set type: gene sets mined from supplementary tables of open-access papers
Resource: https://rummagene.com/

Labelled down (264):
GDPD3, CXCL13, ABCA8, CDHR5, SLC16A9, APPL2, MRGPRF, ISX, NPY1R, SPON1, RCAN2, RUNDC3B, TMEM171, CXCL12, CSRP1, CCDC80, ADRA2A, FCGBP, SEMA6A, STMN2, SULT1A4, GBP2, FOS, IL1R2, PYY3,
SCGB2A1, ITM2C, SGK1, NAAA, UGDH, SLC26A3, SLC60A1, EMP1, LPAR1, MALL, DUSP5, EPB41L3, HEPACAM2, ARL14, GUCA2A, ENDOD1, CD177, SQOR, NXPE4, ITLN1, ADH1A, CYBRD1, FABP1, TMEM100, PKIB,
AKR1B10, SLC44A4, MUC2, GCNT2, ABI3BP, CFD, SLC26A2, ARRDC4, NAT1, TAGLN, RBM24, SCGN, ENTPD5, CNTN3, MIER3, CHP2, TMCC3, ETFDH, AOC1, UGP2, CDKN2B, TSPAN7, RSPO3, MXD1, SLC51B,
XDH, VIP, AGR3, DHRS11, SLC41A2, HSD17B2, AHCYL2, C7, PAPSS2, GNAI1, CLDN8, SCNN1B, MBOAT1, FHL1, NR5A2, RAB27A, AKR1B15, MFAP4, BCHE, ADH1C, SCGB2A2, SCIN, MT2A, CLU, STYK1,
SLC30A10, NKX2-3, CNN1, PCOLCE2, PLN, CDKN2A, HIGD1A, HSD11B2, MT1X, BMP2, SFRP2, CLCA4, CKB, PELI2, FOSB, CWH43, SLCO2A1, PDE3A, GNE, CAPN9, PDCD4, FAM107B, GALNT12, CLDN23, VSIG2,
KRT24, ADH1B, RERGL, CA4, LGALS2, PDK4, PRSS12, DHRS9, PRIMA1, TOX, CA1, SYNC, CES3, GBP3, MYL9, SCG2, FKBP1B, FAM107A, SULT1A2, CRACD, PLP1, FXYD3, MMP28, KRT20, PLSCR4,
FRMD3, NDN, PIGR, HPGD, ALDH1A1, TTLL6, PCK1, ZG16, PLAC8, ANGPTL1, NAT2, CHRDL1, PYY, OGN, SLC4A4, ITM2A, EDN3, PIGZ, UGT2A3, PRKAR2B, MAMDC2, PLPP1, SST, TP53INP2, CLEC3B,
RNF125, MS4A12, SRPX, CA2, PRKACB, VIPR1, GHR, TCL1A, GPR15LG, CCDC68, CA7, DPT, NR3C2, ADTRP, ZBTB16, IGFBP6, CEACAM21, CCL19, TUBAL3, EIF4E3, CHGA, FGL2, KCTD9, LMOD1, SMPDL3A,
CILP, SULT1A1, SEMA6D, RETSAT, ECRG4, DDX60, BEST2, SPARCL1, SPPL2A, GGT6, SULT1B1, SLC51A, PARM1, SI, CAVIN2, IL6R, ANO5, ITLN2, SYNPO2, MAOA, CCL28, TMEM220, CA12, PLA2G10, GCG,
JAM2, CPM, SPINK5, MYH11, MEP1B, SCARA5, KLF4, TSPAN1, ABCG2, AQP8, HMGCS2, GPX3, SDCBP2, MOGAT2, GUCA2B, SOCS6, MYO1A, PLCL2, GBP1, ST6GALNAC1, SIDT1, MEP1A, LRRC19, SULT1A3, CLCA1,
ST6GALNAC6, CASQ2, FBXO32, GREM2, GPA33, PAG1, TRANK1, TRPM6, GCNT3, MFAP5, FXYD6, FXYD6P3, SLC22A5, THRB
